Organism: Homo sapiens
Source: Harmonizome dataset PFOCR Pathway Figure Associations 2024
Set type: pathway
Association: protein-pathway associations extracted from figures in published literature
Measurement: association by literature curation

Genes (25):
- ANXA2 (annexin A2)
- ANXA5 (annexin A5)
- ENO1 (enolase 1)
- EZR (ezrin)
- FABP5 (fatty acid binding protein 5)
- FH (fumarate hydratase)
- GRB2 (growth factor receptor bound protein 2)
- HNRNPD (heterogeneous nuclear ribonucleoprotein D)
- HSPB1 (heat shock protein family B (small) member 1)
- IL4 (interleukin 4)
- IMPDH2 (inosine monophosphate dehydrogenase 2)
- LMNA (lamin A/C)
- MSN (moesin)
- NPM1 (nucleophosmin 1)
- PDIA3 (protein disulfide isomerase family A member 3)
- PPIA (peptidylprolyl isomerase A)
- PRDX3 (peroxiredoxin 3)
- RDX (radixin)
- RPLP0 (ribosomal protein lateral stalk subunit P0)
- SEMA4D (semaphorin 4D)
- TNF (tumor necrosis factor)
- TUFM (Tu translation elongation factor, mitochondrial)
- UGDH (UDP-glucose 6-dehydrogenase)
- VCL (vinculin)
- VDAC2 (voltage dependent anion channel 2)

Gene set: PMC3218922__F6
Pathway generated by ingenuity pathway analysis with proteins identified as specific target antigens (Pathway Figure Optical Character Recognition, )
Study: PMC3218922
Link: https://pfocr.wikipathways.org/figures/PMC3218922__F6.html
